# viral infectious disease

Organism: Mus musculus
Source: Rat Genome Database disease ontology annotations
Further genes annotated only to more specific terms: 1601
Evidence codes: IAGP association of genotype and phenotype; ISO sequence orthology

A disease by infectious agent that results in infection, has material basis in Viruses.

Genes annotated directly (16):
- Ccl7 (C-C motif chemokine ligand 7): ISO PMID:18579545
- Cd27 (CD27 antigen): ISO from CTD PMID:12031769
- Cd46 (CD46 antigen, complement regulatory protein): ISO PMID:23376460
- Cd70 (CD70 antigen): ISO from CTD PMID:12031769
- Cebpb (CCAAT/enhancer binding protein beta): IAGP from MouseDO
- Dock8 (dedicator of cytokinesis 8): susceptibility, ISO PMID:25724123
- Ifnar1 (interferon (alpha and beta) receptor 1): ISO from CTD PMID:18722370
- Ifng (interferon gamma): treatment, ISO PMID:11152653
- Il15 (interleukin 15): ISO PMID:21235417
- Oas1g (2'-5' oligoadenylate synthetase 1G): ISO from CTD PMID:15732009
- Tnfrsf4 (tumor necrosis factor receptor superfamily, member 4): ISO from CTD PMID:12031769
- Tnfrsf8 (tumor necrosis factor receptor superfamily, member 8): ISO from CTD PMID:12031769
- Tnfrsf9 (tumor necrosis factor receptor superfamily, member 9): ISO from CTD PMID:12031769
- Tnfsf4 (tumor necrosis factor (ligand) superfamily, member 4): ISO from CTD PMID:12031769
- Tnfsf8 (tumor necrosis factor (ligand) superfamily, member 8): ISO from CTD PMID:12031769
- Tnfsf9 (tumor necrosis factor (ligand) superfamily, member 9): ISO from CTD PMID:12031769

Identifier: DOID:934
Synonyms: Viral Disease; viral diseases; Viral Infection; viral infections; Viral Infectious Diseases; Virus Disease
Parent terms: is a disease by infectious agent
Child terms with annotated genes: adult T-cell leukemia/lymphoma (46); immunodeficiency 31B (1); viral pneumonia (27); hand, foot and mouth disease (2); vestibular neuronitis (1); respiratory syncytial virus infectious disease (65); viral hepatitis (206); acute disseminated encephalomyelitis (4); chronic fatigue syndrome (14); viral exanthem (1); DNA Virus Infections (269); Viral Myocarditis (27); Viral Skin Diseases (99); Opportunistic Infections (98); RNA Virus Infections (1423); Central Nervous System Viral Diseases (81); Sexually Transmitted Diseases (235); Slow Virus Diseases (48); Interferon Gamma, Receptor 1, Deficiency (2); Tumor Virus Infections (101); Viral Eye Infections (28); Viral Bronchiolitis (44); Arbovirus Infections (56); Viremia (5)
